Organism: Homo sapiens
Source: ChEA3 tissue library, adipose
Content: genes co-expressed with the factor in samples of this tissue

Co-expressed genes (300):
PDZD4 VANGL2 ALX4 HLA-A SYNGR1 HS6ST3 ST6GALNAC2 EEF1A2 H1-0 CYP2S1 NSUN7 JUP CBX2 TSPAN9 WNT11 DLK1 TSPAN18 MAGEA2 EN2 NXF2 MAGEA5P WNT6 MRPL45P1 AFAP1L2 SAGE1
TNK1 TMEM109 ECE1 PASD1 RP11-402P6.12 KRT86 RGL2 NEUROG2 CT45A10 CELSR1 NR1H4 CTSF LHX1 PIEZO2 MAGEA10 CIMIP2C CT45A5 CBX7 DGAT2L7P FOXO4 VENTXP5 SSBP3 SULF2 CSNK1D LZTS1
C4B_2 NKX2-4 AF186192.5 CDK9 PRAME STMN3 MAGEA3 NFE2L1 AC133551.1 PNMA1 TPTE CSAG4 PHF1 CTDSP1 RXRA BCAM MAGEA12 SPMIP4 FAM241B HOMER2P1 C20orf96 PBXIP1 EPHB4 GPRC5C CSAG1
NDRG1 FAM133A MAGEA11 TP53TG3C ENPP7 TMEM221 SLC44A2 CD44 GPIHBP1 MCIDAS SIPA1L2 INTS15 PPM1E FBXW4 EFHD1 IL27RA PTPRN2 GNA12 MAGEC2 CFAP90 MT-ATP6 PKN3 TUBG2 GPRC5B CLEC14A
SRP68 FBXL21P NFYAP1 ARRDC2 CMTM8 DNAJB2 EXOC3 UCK1 IL6ST IGHVII-44-2 TYRP1 HIP1 ABCA3 ESAM SLC27A6 SBK3 SH3GLB2 MAGEA6 HS6ST2 PYGO2 NKX2-6 MLLT6 TINAGL1 CNPPD1 AVPR2
VASH1 ZSCAN18 MT-CO1 EFNA1 CHMP4B GAGE12F GAGE12G ACY3 PLAAT4 CPNE2 MT-ND4 CD40 IGSF3 CTD-2134P3.2 TBC1D17 TCN2 NUB1 MAN2A2 MAPK3 ADAM11 ABTB1 NDRG2 REPIN1 MDK CSAG2
PLVAP MED10 CT83 CDKN1B BRME1 CDK18 WARS1 MFNG CXorf49 CXorf49B TSPAN15 HPCAL1 USF2 PBX2 SF1 MMRN2 MMP28 PPT2 TEX13C MT-ND2 FLOT2 FLOT1 CA4 SNN ECRG4
GNG7 MEIOB MAGEC1 TRIB2 RASL12 PHF2 NT5C1A UBXN10 SUN1 INO80E SSH3 TPRG1L CACNG6 SH2B1 INPP5K ASNSP1 RNPS1 ENGASE CHGB CYS1 GJA4 TRARG1 CLDN5 C1QL1 EDA
FZD9 GAGE12C GAGE12D RAMP2 MAGEA1 MED22 TNFSF12 TUFMP1 LEMD2 NXPH3 MUM1 SCARF1 DCHS1 CCNJL PAGE1 CUEDC1 ZNF395 SYVN1 STRA6 HSPA12B RNF145 PALM VEGFB LTBP3 MT-CO3
PEAR1 CTDSP2 TMEM132E CDH5 SAP30L BEX5 CH17-53B9.2 MOB2 C1orf115 GRK5 MATN2 STX16 ATF6B TBKBP1 KIF26A ARHGEF37 CDK11B GAGE2A TNFSF11 BCL2L2 CPSF7 TAS2R38 TBC1D25 CFHR4 HLA-E
ALS2CL LHX6 CD300LG CYP26A1 TNFRSF18 STAT5B SLC23A2 RXRB TRIP10 PEX5 GZMM SLC25A29 SNRNP200 CHST13 CD151 TNS3 FAM8A2P ARAP3 RELA ARHGEF15 SCN4B PRPF6 SOWAHA SYNGR2 LRATD2
SLC35E2B EIF2AK1 PDGFB ASPRV1 CERS4 FAAH RP11-864I4.1 RASIP1 CDH13 ZNF862 TMEM132C NEURL1B POU2AF3 C2CD4C TSPY5P ZNF467 HNRNPA0 PLD2 OOEP SF3A1 OXGR1 TMIE SDR39U1 DCST2 PRR14

Transcription factor: ZNF853 (zinc finger protein 853)
